Relations of Homo sapiens CENPX in curated interaction databases, through Pathway Commons

CENPX interacts with BLM (BioGRID) [PMID 20347428]; CENPO (IntAct/BioGRID) [PMID 26496610]; CENPQ (IntAct/BioGRID) [PMID 26496610]; CENPS (IntAct/BioGRID) [PMID 20347428, 20347429, 22304917, 22510687, 23886707, 24390579 and 3 more]; CENPT (IntAct) [PMID 22304917]; CENPU (IntAct/BioGRID) [PMID 26496610]; CENPW (IntAct) [PMID 22304917]; CNTROB (IntAct/BioGRID) [PMID 26496610]; FAAP100 (BioGRID) [PMID 20347428]; FAAP24 (BioGRID) [PMID 20347428]; FANCA (BioGRID) [PMID 20347428, 20347429, 22705371]; FANCC (BioGRID) [PMID 20347428]; FANCE (BioGRID) [PMID 20347428]; FANCF (BioGRID) [PMID 20347428]; FANCG (BioGRID) [PMID 20347428, 20347429]; FANCL (BioGRID) [PMID 20347428, 20347429]; FANCM (IntAct/BioGRID) [PMID 20347428, 20347429, 22510687, 23886707, 24699063, 26625197]; H4C1 (BioGRID) [PMID 30804502]; H4C11 (BioGRID) [PMID 30804502]; H4C12 (BioGRID) [PMID 30804502]; H4C13 (BioGRID) [PMID 30804502]; H4C14 (BioGRID) [PMID 30804502]; H4C15 (BioGRID) [PMID 30804502]; H4C16 (BioGRID) [PMID 30804502]; H4C2 (BioGRID) [PMID 30804502].
CENPX interacts with H4C3 (BioGRID) [PMID 30804502]; H4C4 (BioGRID) [PMID 30804502]; H4C5 (BioGRID) [PMID 30804502]; H4C6 (BioGRID) [PMID 30804502]; H4C8 (BioGRID) [PMID 30804502]; H4C9 (BioGRID) [PMID 30804502]; MCRS1 (BioGRID) [PMID 15719173]; MDM2 (BioGRID) [PMID 17347673]; NKX3-1 (BioGRID) [PMID 18816836]; REL (IntAct/BioGRID) [PMID 25416956]; RMI1 (BioGRID) [PMID 20347428]; RPA1 (BioGRID) [PMID 20347428]; RPA2 (BioGRID) [PMID 20347428]; RSF1 (BioGRID) [PMID 24800743]; TP53 (HPRD) [PMID 17347673]; TRIM54 (IntAct/BioGRID) [PMID 25416956, 32296183]; UBC (BioGRID) [PMID 11278694]; UBE2I (BioGRID/HPRD) [PMID 11278694].
CENPX is in a complex with CENPC (IntAct) [PMID 14681455, 18007590, 18097444, 36085283]; CENPH (IntAct) [PMID 14681455, 18007590, 18097444, 36085283]; CENPI (IntAct) [PMID 14681455, 18007590, 18097444, 36085283]; CENPK (IntAct) [PMID 14681455, 18007590, 18097444, 36085283]; CENPL (IntAct) [PMID 14681455, 18007590, 18097444, 36085283]; CENPM (IntAct) [PMID 14681455, 18007590, 18097444, 36085283]; CENPN (IntAct) [PMID 14681455, 18007590, 18097444, 36085283]; CENPO (IntAct) [PMID 14681455, 18007590, 18097444, 36085283]; CENPP (IntAct) [PMID 14681455, 18007590, 18097444, 36085283]; CENPQ (IntAct) [PMID 14681455, 18007590, 18097444, 36085283]; CENPS (IntAct/CORUM) [PMID 14681455, 18007590, 18097444, 20347429, 22304917, 24773018 and 1 more]; CENPT (IntAct/CORUM) [PMID 14681455, 18007590, 18097444, 22304917, 36085283]; CENPU (IntAct) [PMID 14681455, 18007590, 18097444, 36085283]; CENPW (IntAct/CORUM) [PMID 14681455, 18007590, 18097444, 22304917, 36085283]; FAAP24 (IntAct) [PMID 14681455, 20347429, 24773018]; FANCM (IntAct) [PMID 14681455, 20347429, 24773018]; ITGB3BP (IntAct) [PMID 14681455, 18007590, 18097444, 36085283].